GO term: positive regulation of transcription elongation by RNA polymerase II
Species: Dictyostelium discoideum
Database: Gene Ontology annotations
Description: Any process that activates or increases the frequency, rate or extent of transcription elongation, the extension of an RNA molecule after transcription initiation and promoter clearance by the addition of ribonucleotides, catalyzed by RNA polymerase II.
Identifier: GO:0032968
Synonyms: positive regulation of RNA elongation from RNA polymerase II promoter; positive regulation of transcription elongation from RNA polymerase II promoter
Parent terms: is a positive regulation of DNA-templated transcription, elongation; is a regulation of transcription elongation by RNA polymerase II; is a positive regulation of transcription by RNA polymerase II
Regulates: positively regulates transcription elongation by RNA polymerase II
Aspect: biological process
Evidence codes: IBA biological aspect of ancestor; IEA electronic annotation

Genes annotated directly (1):
- gtf2f1 (transcription initiation factor IIF subunit alpha): involved in, IEA

Genes annotated directly: involved in, IBA (4):
- cdk9-1 (CDK family protein kinase)
- DDB_G0278487 (CDK family protein kinase)
- cdc73 (RNA polymerase II complex component)
- cdk9-2 (CDK family protein kinase)
